Organism: Homo sapiens
Source: Harmonizome dataset CTD Gene-Disease Associations (part 2 of 2)
Set type: disease
Association: gene-disease associations by manual literature curation
Measurement: association by literature curation

Genes, continued:
TMPRSS2 EEIG1 ANAPC5 SMARCC1 FCHSD2 PLLP MYADM ADNP H2AZ2 CMTM6 GNG7 PRPF8 FZD8 ATP6V1C1 FAF1 MCC PNKD UBE2K TOMM70 GFI1 NR2C1 TMF1 SEC23B EHD2 HECA
AMPH DVL1 NAIP KAT6B SLC48A1 PIP5K1B RPH3A PRM2 TTYH1 TMEM121 GIGYF1 ASAP2 SGSH PLAG1 XKR8 AKR1C2 ZFC3H1 GUCY1B1 TMEM97 CCR7 STS AKR7A3 LDHC CASP8AP2 ONECUT1
SLC27A3 IPO4 UAP1 GALT NPDC1 BTD MLPH PTP4A3 TLR9 SLC25A36 GPC4 AUTS2 MANEA RHBDF1 PFDN5 PATJ SLC39A7 TBL1X SOCS5 PACSIN2 CLK1 SHH HADHB POLA1 AKAP9
MYH10 CDC6 FABP2 FOXA2 PLAGL1 SLC6A9 HNF1A HTR3A NAT1 SCHIP1 PBLD PSMD14 PPAN CTRB1 SFRP4 MEN1 SMARCE1 EXOSC4 EEF1B2 FGF5 CNDP2 ETV6 CLCN5 JCHAIN MATK
LMO4 COL4A3 ICA1 SMARCA5 KCNAB1 CDS1 TBC1D8 SRPK1 RPS4X FXN RPS23 CNOT8 FOXE1 OTUB1 SIPA1L3 DOHH SNRPB2 PPP1R12B STX5 ELAVL4 AATF PTCH1 CDT1 SMOX ABCD3
HMGA2 MTTP ADAM17 GEM OGDH TNFSF9 SFTPB TALDO1 INSIG2 RAB27A PIP4K2A DDX1 FGF13 DNAJB2 CD3G TENM3 CDK16 GCDH SNRPB GRHPR IFI35 CLYBL HLTF ARIH1 PPP2R1B
TNRC6A GABRG2 MCM6 MUTYH DNAJC9 DDX46 CDK9 EIF2AK3 HTATIP2 PLK3 ZMAT3 MECP2 NMI PCP4 SMAD5 DPT UBFD1 LMNB2 PRP4K DDX39A AHSA1 ETF1 EML2 PDIA5 CELF1
EIF2B4 DEDD2 LAMA1 NTHL1 RLIM PNP DBH TACC3 SLC25A20 PTMA TRIP13 EPHA8 PARN HP1BP3 HMGXB4 KIRREL3 FKBP15 TARBP2 MFF SCGB3A1 ZBTB14 JAGN1 C2orf42 SERPINE2 RUNX1
MIR21 NRG1 BGLAP ADCY9 USP9X PDP2 FXR1 PTPN21 SPRED2 TMED9 POLR3K UBE3A MYBBP1A KPNA4 TRIM28 ABHD3 MST1 BPTF EIF4EBP2 PDE3A TIAM1 TPBG DMGDH TLE4 FGFBP1
CHCHD10 ECE1 PPP1R12A HMOX2 TPM4 PNPLA2 AQP1 CASP4 FOSB HK1 XPA RPL6 ECHS1 EIF5A SCP2 KCNJ5 OPA1 PTPN13 ABTB2 CSF2RA PIK3C2A MAN2B1 TDRD7 FILIP1L LTBP4
FNTB WNT11 ARHGAP5 LACTB2 CD70 ABHD14B PDCD6IP SEC62 BCL11A MIR638 GALNT4 BMP3 HERC2 RFX7 FBXO33 ZNFX1 PIP4K2C TAFA5 UROS ZC3H15 GET3 ZC3H7A PFDN2 CYB561D1 GOT1L1
RNF181 MAGI3 GPBP1L1 MCM3AP STN1 SC5D KCNMA1 HMGA1 MCM10 PFKP XRCC4 AKT3 RSRC2 BAIAP2L1 MAT2A HLA-C NUP88 PRDM2 ITIH2 MSI2 PLPP2 CDC45 AGTR2 ELF1 TIMM17A
NDUFS4 PTPRN CENPA ITGB4 TTK ADAM19 ENTPD1 LGALS7 CAP2 SLBP ACVR1C OSBPL1A SRF NRN1 GNAI3 AASS SNRK LAMA4 PITPNC1 RFC2 MAPKAPK3 TCF12 SLIT3 NPL AMD1
LBR RIT1 ACOT4 BPIFA1 RNF5 UBE2V1 MIR375 NR0B2 TRAPPC6A CISH WWP2 FCRLA WNT7B OLR1 ACTR1B CDO1 APOL3 DUT GLMN ESF1 WNT5A CDC23 LAMC2 TNPO2 LPIN1
RFNG SLC45A4 NEUROG1 APBA1 PAQR3 ZBED3 IGDCC3 XPO4 FBXW2 BSN TSEN15 SYDE1 SCMH1 PRPF38A MCRIP2 BTF3 SERPINB1 MRPL12 PARD3 SERINC2 NMT2 DEK NOP58 XPO1 ANK2
TSHZ1 TAX1BP3 POLQ RAB20 FETUB DYNC1H1 UCK2 RALGDS TINF2 CXCL16 CDC42BPA YPEL5 SYP SLC6A2 SLC9A1 SPATA4 MTOR TMEM126B SLK ERCC6 NUP153 CPD SLC27A5 RALA TRAF3
HMGN2 CTNNAL1 SIRT2 MAPRE1 GOLGA4 HINT1 S1PR3 ITGB8 MYCBP2 SNCG CSTA RUNX1T1 ETS1 DDAH2 ZAP70 HIBADH GNL3 MBNL1 SYCP1 ARF6 CUL3 POLR2A TNIK SCGB2A2 ALPG
ALG9 TMEM11 TRAPPC6B NKAIN1 STIM2 SCRN3 CNOT12 SECISBP2L EXOSC7 SLC7A4 JPH2 TSN SSH2 SLC2A10 EFTUD2 ZDHHC5 MEX3C MRPL34 SEMA4F ENOPH1 PRR7 CEBPD STAT5A PER1 NRF1
PDGFB CLTC TDG VSNL1 RPS20 COX6A1 RABGGTB HHIP PGM3 PFN1 KIF1A FXYD3 FLOT1 CENPU VAMP8 PDLIM2 YARS1 MAG MEX3B MYO6 PSME4 NGEF RAB3D RPL10A PDE4A
ZFAND2A PRC1 ACOT1 TNFAIP3 RUNX2 MAD2L1 MYCN DBI BMP7 HEXB F5 HOPX TMED2 TYRO3 ITGA1 OIP5 UFD1 STRA6 ITSN1 TANK REEP6 AGPAT3 RARRES2 ARID5B MYL2
NDUFA7 LBH ADHFE1 HLF MBD1 PHIP SIAH1 SPSB3 DCTN6 MS4A1 RAB40C CCL25 CHMP2A LYSMD3 TBCK CRYBG2 CYBRD1 RAB26 MTMR9 FDX2 TBC1D7 NPEPL1 SNRPD2 RNF207 CCDC25
SCLT1 RIOK1 HEATR3 AMN1 ATP13A1 UBAP2 MAPKAP1 C2CD5 DOK5 IK ERRFI1 DLX2 ACBD3 TIMM10B ANXA7 DHRS7 SLC38A4 ACTR3 P4HA2 NRTN TNFRSF11A SFTPA1 AEN RAD54L SSR3
RIGI SQOR IFIT1 MYB CCR5 COX6A2 L1CAM PRPF4 UBE2N PTGFR MUC5B MRPL54 DDT RIDA NTRK3 SYNJ2 SMARCA2 SACS RPL17 ELOVL3 ETFDH MACROH2A2 DUOX1 LEPROT HYLS1
TMEM54 PRPF3 UBAP2L TOMM7 MYOZ2 ASMTL GPRASP1 TASOR ETNK2 LYVE1 LMO3 UTP15 AKAP17A PYCR3 CWC27 PHF10 GPX5 PHF20 RABAC1 ZNHIT6 ABHD17A PUM2 NCAM2 PTPN9 OSTF1
PIF1 MAST4 ABI3BP NUDCD2 MTERF3 PGAP1 G3BP2 TRIM35 MRPL41 CDK5RAP3 ABHD15 VWA5A GABRB2 SLC19A1 ADO PRKCZ TSR3 SYN1 LAMP1 DPYSL3 HEPH GULOP COX7C ADCY5 ADARB1
ACY1 PRKD3 PDCD5 SLC19A2 EI24 CRELD2 TCF3 PLCE1 KLKB1 NISCH PSIP1 LMO7 GLS2 CDH5 PCOLCE CD48 BLNK ELOVL2 TYROBP RCAN2 FADS1 CD83 CAMSAP2 PLOD3 HAND2
HNRNPA3 HCK RESP18 ADCY7 SLC13A2 RRP7A GNG3 SNHG11 USP33 SVIL ERCC6L GLRA1 NELFA FXYD5 SNRNP70 PLPP1 ASPN OLFM1 TSG101 HPCAL1 NFE2L1 LTBP1 PPP4C IDO1 RANBP9
RPL29 VGLL3 NFKBIB HNRNPL C8G RMDN2 PTRH2 ADAM9 HOOK3 UBE2L6 COIL APOF VAPA ACSM5 PPDPF ZC2HC1A WNT9A TET1 NABP1 IMP3 NOL6 ADAMTS1 EIF2B2 ST8SIA3 ING4
NHLRC2 SCN7A ARMC10 CARM1 BDKRB2 NSMCE4A WNT6 TNS4 MT1X CAMKK2 RAD23A LRP8 RPL31 CACYBP FBLN2 CBLB CCPG1 RBBP8 CLDN2 RANBP1 RPS7 CYP8B1 SLC22A7 CD68 NPPA
ITGAM GJC2 HLA-A SERPINC1 WRN PITX1 CPB1 SCRG1 RIPK2 CHPF NADK2 EMD SH2D4A IFI44 PRSS1 S100A16 NIPSNAP2 NONO GPAT4 SLFN5 RNF38 MPI FDX1 NSMAF TGFBR3
FCGR2A SART3 MRPL38 IL16 GPSM2 RPS3 ZMYM2 PDS5B TPRA1 SLC36A1 RASA1 TUBA1B RILPL2 SDS TMEM67 CUEDC2 AKIRIN2 PMEPA1 MRTO4 GABPB2 RASIP1 LGALS8 COL8A1 RBM19 TSSC4
FIG4 CAPRIN1 VPS33B HNRNPDL HAVCR1 BCL2A1 TGFBI PTK2B CCL19 RPA2 AGO2 TSC1 RPS3A SMC1A SPRR1A ZEB2 PTPRK RDX ST3GAL5 DUSP8 TNNC1 PECR NET1 STEAP4 CKS2
SESN2 INHBE EFCAB14 EMC1 TAS2R14 HAP1 STUB1 TRMT112 TRIM52 KIF21B SH3BGR PUM1 ZFP37 ASTE1 STK32B RBFOX2 MYL3 BHMT2 MOGAT2 RDH12 MDFIC NAGA SCAPER QARS ZCCHC8
ELF2 CIAPIN1 UBXN1 PAK1IP1 DESI2 MRPL30 ARPC5 KAT6A CLDN15 KCTD3 RCHY1 MRPL1 SUMO2 KCNT1 LTV1 HSPA12A FCER1G PDHB HSD17B12 EIF3B IFI27 MAP3K7 CCL8 SOX18 SRSF5
NDUFS1 CASP10 ATP2B4 POU2F1 RPL23 STK39 DCT RGS1 CRISPLD2 CCNC ANK3 H2BC21 RPS6KA5 TIMELESS LASP1 IRAK2 MBNL2 ELAVL1 TLR6 MT-CO2 NEDD4 APLP2 PDK1 SCNN1A SLC22A3
MYD88 PIP SPEN SNHG32 CITED1 EAF1 BCOR ODF2 LAIR1 DHX15 TRIP6 NSD1 FZD3 SPTLC3 SLC49A4 HOXB9 MICB FARSA NDUFB7 HES2 MRPL20 RAB2A PPP2R3A FCGBP NIBAN2
TMT1B TRIM36 ATP6V1H ELF5 E2F6 AFDN ARF5 PTP4A2 PRR13 OPN3 TOR1AIP1 ARCN1 CLP1 GALNT11 GET1 NAPG SOX7 VPS41 ACTN1 GPC1 PDHA1 NRP2 TG SLC4A1 RFC5
INHA DMBT1 AGR2 ANKRD37 SGMS1 DBN1 KCNJ2 LIPA IDE ALDH3A1 NR3C2 CNR1 CHRNA5 TRIM2 MRAS FSTL1 PEPD KRT6A MRPS18A DNAJC21 GRM7 FBXO3 TRPC1 AVPR1B RSRC1
WDR18 USP10 PSMG1 CDH16 HARS1 FZD9 RBKS DENR MYO1C DR1 CACNB2 VRK2 MFAP5 TRAFD1 PEX14 ATPAF1 MARCHF2 SCG3 SMPDL3B DEPTOR TRMT6 OPCML STK25 ATG3 MDC1
NDUFAF4 MPP1 CETN2 LRP10 MNAT1 YARS2 GINS4 MFSD1 BOK PRDX5 IL2RB NME2 KPNB1 RYR1 RAD23B CHORDC1 SLC25A10 MTSS1 PALLD PDPK1 PDE4D CTNNA1 GPAT3 MYO18A NPAS4
STOML1 RANBP3 QSOX2 ZNF580 ZCWPW1 RALGAPB ARB2A SARNP RABL2A PCDHB6 SLC6A7 CRTC1 CYBC1 WNT9B LGSN PHACTR4 IL12A CYP7B1 HMBS CD8A PRDX4 DIO3 FANCD2 PTAFR DCXR
BDH1 H3-4 PYGM RHOC TP53INP1 CEP55 CNN3 RPL13 ZBTB20 CXCL5 GANAB HOXA10 BEX4 FAM149A GABARAP API5 IGHM NOL8 AP1B1 OSR1 NFYC GTF2H4 MAGOH DNAJC15 SSR4
SEH1L MORC3 ARHGAP45 LIG3 TULP3 NDUFAF1 PLEKHH1 AKAP8L CLN3 CCDC90B MDN1 CLCN7 SNX6 CD1D SEPTIN8 EIF2B3 HNF4G MIP CREBZF CELA2A NLN HCFC1R1 CREB3L2 WDR77 ABCA12
CLASP2 FTSJ1 DOP1B CGNL1 TXNRD2 SERPINB5 NCAPG2 AXIN2 PIGA CYP11B2 USP18 ACOX2 CSRP3 SPRY2 ZFP36L2 CYB5B RAB31 SULT1B1 SYT4 ADCY1 UBA1 HOXB6 YKT6 ERBIN PPP2R2D
MYH3 ADCY10 KRIT1 TMEM33 CHRNA6 RASGRP2 CBX6 SPATS2L ACAD11 SIAE SH3GL3 CHD1 URB2 SMIM3 NDUFA6 SPRR1B BNIP1 IMMT REG3G SLC25A12 HLA-DRA ARHGAP10 OSTC NUTF2 ANO3
NIN GBP3 LRP6 WDR3 LCT FBXO31 HIP1 HIRIP3 ASCC3 SLC25A45 LEAP2 NEFH UGT1A10 LYZ ITGB6 DNAJB6 ADCYAP1 ITIH3 KIF20B E2F2 SMC2 CCR2 SYCP2 TCTN1 RETREG3
PDZD8 TRIM10 ZNF573 CCL17 CCL22 PPL ESRRA SOX17 RPAP1 ASZ1 NCDN ZCRB1 KIFC1 PLBD2 SPNS1 DUSP15 PRR14 RBM45 MIGA2 APPBP2 COQ7 SRP14 CTBS CDX2 DCC
EMILIN1 NODAL FNDC5 GNG4 TAF1 CD22 RNF138 TERF2 SHB SAXO6 MOV10 CCDC88A RCOR3 GGCX MBD3 RANBP2 SP110 NADK PGLS CTTNBP2NL TMEM50B RBCK1 TCEA2 FUT4 PFAS
DGKG TENM2 ARHGEF28 CDK13 ORAI1 CMTM7 ABCB10 SLC2A8 EIF4H NFATC1 CA3 SRD5A2 SFRP1 CAMK2D IL13RA1 GNB3 NR2F1 MYO1B ALPK2 PMPCB PGP C5 RAG1 RALBP1 UBE2G1
FASTK OAZ1 WDR45 RCOR2 PSMD2 PBXIP1 SOBP JMY SLC25A22 SLC25A24 CDKAL1 GLCE ING3 TRMT1 ABHD11 SMC6 DDX3Y SRP72 MOSPD1 SPCS2 NTN4 MRPL13 TTLL12 EXOC6 SPR
RPL18 MIR650 TRADD AOC1 PNPLA6 BEST3 DCLK1 SPAG5 ISG20 PIK3CD TFF3 NKTR AP2B1 OS9 PLOD1 NCKAP1 TPH1 TOR1A OSBPL3 AMHR2 TACR3 SLC22A1 DLGAP4 NACA FBXL20
DCAF8 NOX1 PSMD3 NMT1 ARHGAP24 POLB DPYS RALGAPA1 PEX13 RAB10 TMTC4 SLMAP TNRC6B LAMTOR2 GATA2 LDB3 TBCE YPEL2 MXRA8 PRIM1 TBXA2R EEA1 TFDP1 CD63 CRLS1
WIPI1 GATD3 HECW1 FAM32A COX18 SLC26A7 GLTPD2 NGDN TP53RK CCDC112 YJU2 TUBGCP6 FAM193B ZKSCAN4 THAP7 HPX CYP27B1 UBE2I STC1 RPS6KA3 APCS RAB6A SYCP3 PLCB3 SULT1D1P
ABLIM3 PSMD13 IGSF6 CTBP1 EPRS1 STT3A KPNA1 IPO5 KCNJ16 TTF2 IKZF1 SP4 NRXN3 TOR1B CCDC85B CLEC11A PJA2 SEPTIN9 QPRT ELAVL2 NKX2-5 RAB11B CREB3L3 GOLM1 FKBP10
IMPACT TAF9 ERC2 MYO7A PRPSAP1 CIDEA NCAPG PRSS23 ITGB2 HAS2 SLC39A8 TUBB2A PFKFB2 TLE5 BCL2L13 WWP1 EPHA5 WDR46 PRKCSH SMAD9 RUVBL2 GABRA5 YES1 NDUFS2 SNRPN
ANO1 CNP CPEB3 ALG2 DPH5 SOSTDC1 ARL3 THYN1 TMBIM1 KANK1 BMP2K SP100 RCN3 WAS SGCB CPAP RTP4 CDR2 CEP57 GNAS UBA7 MFAP2 CCT8 PEX19 SEC23A
BTC TMEM176A METRNL MADD SMN1 PEX2 CDS2 RPS27A ABR TAPBP RPL28 GTF2B GAMT GSTZ1 IL23A SLC6A8 CRYBA2 CNFN SRL TRAPPC8 TEX19 NBAS RBFOX3 NOL11 MIR27A
TFPT GPN3 INO80 DDX41 CWC22 SDR39U1 FAM193A DHX32 PTCHD4 FBXL8 WDR37 FLAD1 PYM1 APOA2 NOL3 MUC4 ADRB2 SLC1A6 FAIM2 CDH22 HLA-DQA1 RFC1 THOP1 RPL9 SDC3
MPRIP IL9 IDS UBE2J1 HAGH XRCC2 MMAB SSRP1 DAAM1 ANP32B MFHAS1 KRT16 NAV3 NDC1 ABHD6 UBR2 BANF1 POLH ATOX1 PABPN1 RGL1 CA8 CHTF18 SGPP1 AGTRAP
MYCBP GASK1B SNRPA PLEKHA5 STX1A NR1H4 H1-2 RELN CXCL14 HBP1 MXD1 BMP6 TNNI3 IFNGR1 AVP INS ARRDC3 TNFRSF9 MUC1 PARK7 SLPI LTB RECQL PLIN1 PPT1
MPC1 KLC1 RNF128 PSMD7 TOB2 GGPS1 RAD21 RPL37 NUMA1 GNAZ SLC44A4 RFTN1 PDLIM4 NEO1 ATP5MG FEZ1 RPS12 MKLN1 NDUFV1 TSPAN4 SETBP1 IGSF1 WDR4 AQP5 RHBDF2
PIN1 FARS2 CTPS2 COQ3 ROBO1 FGF9 S100A11 RASD1 REG3A TBC1D9B SFI1 KCTD2 HBZ MAU2 KLHL31 ZNF195 EDARADD CDIP1 SYAP1 SARM1 DYDC2 RNF111 ZBTB35 MRPL43 PADI1
WRAP53 IL1RAPL2 FAM174A MRPL36 MED26 FOXS1 ELP5 ERH HNRNPA0 PYGO2 CD58 SNAPC2 POM121 MRPL47 UQCRH BMP8A CELA3B PIGZ TAF6L CALCA PRR18 KTI12 MON1B SMC3 RAB33A
ACSS1 CSF1R TMTC2 DBR1 SRSF11 THNSL2 FAM20C ABCG8 LIG1 CSPG4 PDGFRL VWC2 PDE10A MMP10 PRPS2 APIP MYO1D RUVBL1 FLI1 ATG12 DEGS1 MN1 DDB1 COX4I1 RPS11
MON1A SPRY1 CMA1 USP3 CLN8 CREB5 EML4 STK17A LTBP2 CSDE1 SASH1 PCCB BMPR1A CYB5R3 SHC1 HLA-DQB1 RBM24 GNA14 IDH3B GMPPB PGAP2 PLXDC2 ASRGL1 PDK3 WNT2
INSL3 PLCD1 SYNPO ZFPM1 ZMIZ1 UQCRB PAIP1 PIPOX JDP2 TRA2B SLC39A1 DUSP16 SACK1D SRI MICAL2 MT-CYB DTX4 SEMA3B SCAMP1 SEPHS1 NUP210 NEK4 UPP1 REL ECT2
CDCA3 PPP1R3C PYGL FLRT2 FOXJ1 CYP4A11 LRPAP1 SHISA2 PGAM2 MACROD1 SRSF10 APBB2 PPFIBP1 PALS2 COL15A1 SEC24D SMURF2 CR2 EVL GBF1 WFS1 UGT1A7 UQCRFS1 TENT5C SERPINA10
NDUFS5 PAPOLA USP7 HAO1 ANAPC2 TMEM267 CLXN MGRN1 RNFT2 TULP2 PIAS4 RALY BCAP31 SFXN4 RBM12 PTPRVP CALHM2 GP1BA TMEM150C SLITRK1 SNX12 HOXB3 RNF32 ICOSLG TARS3
POGLUT1 YTHDF1 ZMYM4 DIP2A SNAPC4 CXCR2 RAD54L2 TPK1 TXK C1QB MACIR CYP4F11 YWHAZ ASPHD1 VBP1 NKAIN4 WNT4 TMED6 PUS7L DNAJC3 TMEM178A GABRA1 TBX3 SDC1 TGIF1
TAX1BP1 PCM1 AQP8 CPM NPAS2 ACAD9 CSNK1E COX15 GFPT1 AIFM2 IFI44L KCNB1 SCG5 NDUFS8 CFTR KIF5B CDK2AP2 GRK6 RAP1GAP CYP2R1 JMJD1C FNBP1L CHRNB1 PDLIM3 PTER
FARP1 FAM162A LY6D RPS5 PENK SLC1A7 ITGA5 HTR1A LRP2BP GLS IBSP RPS24 JAK3 ALOX5AP SEC31A PLA2G1B BCAT2 ACVRL1 PCYOX1 AKAP13 E2F8 LCAT RHOBTB3 CDC42EP3 RIN2
SLC31A2 MAN2A1 CHN2 MPZL1 ACSM3 PUS1 CD81 PTPN2 SPINT2 PARP14 SFTPD GPM6A APOBEC3B MYO5B FUCA1 LHX5 RHOA ATPAF2 POLR2C ZNF337 KCNF1 TMEM209 ACKR2 NOL10 DNAJB3P
SSC4D AMY2A BCORL1 LETM2 MECOM MIR182 EXOSC6 RTEL1 CHRNB3 FRRS1 RBM41 ATP4B CHST9 CASQ1 PSMG2 SCRN2 DNAJC14 RABL6 TMX3 TMEM156 SMG7 TOGARAM1 ZSCAN21 PDCD2L THAP4
SYNJ1 MIR25 DPH3 OCIAD1 DMD KPNA2 HNRNPUL1 MCPH1 CBY1 LRCH1 SLC41A1 TMEM192 HDAC6 PREP ATIC NRGN CHD2 NDUFA3 HEXA KNG1 KLF13 GAS2 TOR3A COX8A USP1
SLC38A2 RETN MAP7 CTBP2 F11 GATM PRPS1 MYO1E RASSF4 SLC39A6 FBXO9 RPL13A HGD COLEC12 TUFM UGT2A1 PCCA TSPAN7 PBK F10 RGN PTPN1 LAMB2 KISS1 CAPNS1
NUCKS1 SERPINB8 NCOA7 CRHR2 PDE2A CALCRL KRT13 EIF3C ABCA5 LGR4 ST14 CD93 MCF2L SMPDL3A FRMD4A MAPK7 SRPK2 TPP2 ENDOD1 VAMP2 TNNI2 PRICKLE1 GMPS CBR3 HMMR
CTSO OXA1L IL9R WDR48 LYPLA2 PFDN6 MLST8 ATG14 H2AC11 CASKIN1 CNOT4 DRAM2 HEATR6 PIGN CLIP3 DGUOK SEMA3G ALKBH5 MIOS SPRYD4 DHX29 CASTOR1 MINDY3 HSPBP1 PRAF2
MFSD12 TMEM186 POLR1E RPP21 MRPL22 MYO1A ZDHHC6 CYB561D2 E4F1 SHC3 THOC3 ACTL6A DYNLT2B NCAPH2 CPVL WDR7 MRPS18C TM2D3 ZC3HAV1L DDX59 IL22RA1 POLR2D TAB3 CEP135 SYT10
PSEN1 CXCL3 TUBB3 TNNT2 F12 DAG1 POLD4 PNN GABRD SULT1C2 LYPLA1 ANKRD10 KRT23 PLEC CLTB BBX C6 FRY DECR2 EAF2 ABHD5 HMGN3 PNPLA8 FBP1 KIF2C
LMNB1 TACR1 SLC47A1 COCH PFKFB3 HTR6 THBS4 CADPS2 ACTN4 KCNH2 SDHB MYL1 FNDC3B LGALS2 TIPIN GCKR ACP3 RPL15 GABARAPL1 ARPC2 RAB30 CXCL13 DBT TEF ARHGEF3
CSNK1G3 APC NGFR TRPA1 UHRF1 CENPF CYP4A22 PHF8 ZMYND10 HBA2 CHMP1B UBQLN4 MED24 PPIL2 UBN1 HDDC2 DCTN3 SAFB2 CLPS ARL6IP4 HOXB7 MIR20A HAUS3 LIN37 ARPC1A
TXLNA CTNNBL1 WIPF3 USP42 LY6G6C ZW10 SNW1 DRC8 POLDIP2 SLC7A6OS GRSF1 MAST2 ERLIN2 CPSF3 H2BC15 IMP4 DENND5B YLPM1 PJA1 LAMC3 TYW2 MAP1LC3A SLC35A2 SYNPR UBE2Q2
USP6NL HOXD9 MRPL39 PIP4P2 ZBED5 PRKAR1A CDC14A UTP18 XTBD1 RPP30 SLC25A44 DOLPP1 PHF13 MAN2C1 KCTD12 HILPDA PPRC1 ADAMTS5 TLR1 SLC12A3 LAMA2 PPP1R3B SPHK1 ATXN3 GSPT1
ARHGAP18 BST2 VEGFC TAT PRKD1 CMPK2 SPTLC2 ALDH4A1 FAM107B RASL11B ACADSB JMJD6 NAV2 SLC7A8 MID1IP1 DDX21 WWTR1 CRYL1 SLC25A3 AJUBA SLC67A1 ACOT7 NSF OAF SPC24
SCML2 SNHG1 MPL SLC20A1 SLC41A3 PLG ZNF839 AARD DLG3 IFNK MIS12 CLCN1 EBAG9 PLEKHG1 SIM2 MRPS31 ATP6AP1L KIF13A SAFB ILDR2 TM9SF1 SYNRG WARS2 TMEM184B METTL21A
PFKFB1 FKTN VDR SLC25A42 YOD1 THAP11 GAS7 CUL7 ICE2 SH3D19 SLC35A1 CPN2 ZNRD2 NFYB SCRIB C1QBP TTC12 RPL5 PLAA ENDOU DACT1 UBE2D3 APOH CAVIN2 MAPK12
PABPC1L MED4 ST8SIA5 CDK5R1 PKP2 ATG9A FGL1 PGAM5 C7orf25 CLIP1 CLGN UBLCP1 CCDC127 DTYMK PPM1B SMTNL2 SLC4A8 RNF126 GPRIN2 FAM209A TADA2A RABGGTA TMEM51 LUZP1 DDX28
FKRP ANKRD60 GARIN3 IL33R CXCR3 ATP5F1D GFRA2 PELI1 RIF1 CDH17 C8B TSKU IL10RB FLNC SNX10 TOMM20 NKX3-1 DDX5 ATP2A1 BCR UBE2B OXCT1 CALM1 TGFBR1 SIGMAR1
NFIL3 ROS1 IRGM GPR18 HYDIN NUDT15 PEF1 RGCC FRZB B4GALT4 LRRC56 ATXN7 TACSTD2 SEMA3C APOBEC3C ADPRHL1 TAF4B AFF4 BBOX1 TTC17 WBP2 GPKOW KCTD20 CUEDC1 ARHGAP21
HP TIMM8A SCAF4 NME4 TBP SERTAD1 SPARCL1 GDF1 YIPF3 KCTD10 EEF1A1 GCNA SAMD9 MRPL11 TMEM205 RNFT1 RETNLB EDA2R MRPL40 WDR75 CDC50B RP9 PHPT1 FGFR3 NUSAP1
ATP6V0E1 CMKLR2 CPNE5 CNOT3 MCM3 MRPS33 AMOT SPATA2L DPH2 TPPP3 ARFRP1 GRIN3B TRMU TAC4 AFG3L1P TBC1D23 OMA1 FAM53C EIF3H POFUT2 PPP4R4 SLC37A2 SLC44A5 TGFBRAP1 DTX3L
SNX2 DRAP1 TMEM120A GGNBP2 PLEKHG2 RAB11FIP2 COG8 COG5 TAF10 CD72 CEP164 TMEM65 NOL7 RBM18 TIMM17B GTF2E2 PXDC1 HTR2C CCS HNRNPA1 ITGA7 CDC34 HFE FBP2 HDAC4
PAPPA APOA5 ITIH4 TNS3 FGL2 PPBP IMPA2 MT-CO1 RPL10

Gene list: Oligospermia
Link: http://ctdbase.org/detail.go?type=disease&acc=MESH:D009845
